Organism: Caenorhabditis elegans
Source: WormEnrichr library GO Biological Process GeneRIF Predicted zscore
Set type: genes predicted for the term from their co-expression with genes already linked to it

Genes (200):
deb-1, C06B8.7, B0353.1, shn-1, gogo-1, nid-1, unc-33, fln-2, cdh-4, din-1, ssl-1, ddr-2, vps-50, toca-1, cfi-1, cdh-1, let-526, Y39G10AR.11, lron-11, let-805, cst-2, sec-16A.2, clec-78, F25F8.1, ten-1,
chts-1, F39C12.1, max-1, ptp-1, unc-2, plx-1, dys-1, igcm-1, dnbp-1, Y43F8C.3, unc-44, mig-10, fmi-1, sup-26, ptrn-1, ajm-1, syg-1, unc-51, lad-2, nhr-119, emb-9, epi-1, gei-8, F32B5.7, dlg-1,
fdgt-1, F47G4.4, tag-278, plx-2, B0198.3, F46H5.4, ddr-1, F10G8.8, chd-7, K09F5.6, mrp-1, Y64G10A.7, vab-19, ephx-1, unc-53, clc-8, nrx-1, unc-70, dep-1, rig-3, elks-1, sel-2, ptp-3, col-99, bam-2,
apa-2, spc-1, tol-1, unc-79, gid-7, rpm-1, D2005.6, frm-5.1, daf-3, par-1, let-2, F07C6.4, cam-1, W03G11.4, kpc-1, madd-2, lev-10, rig-1, zfp-1, T04B8.5, ebax-1, mca-3, R03H10.2, ncam-1, lin-17,
hlb-1, lgl-1, F54C8.6, nlr-1, syd-1, exc-7, egl-19, gldi-9, rga-9, C46C2.2, gpb-1, aat-3, jmjd-3.1, fasn-1, fmil-1, mig-38, jph-1, alg-1, T28D6.4, grdn-1, cbp-1, dgn-1, rsf-1, sma-9, attf-4,
ZK287.1, mpz-1, scd-1, cdh-3, unc-83, lrk-1, syd-2, grh-1, sup-37, dip-2, mig-6, dgk-1, cdh-9, bug-1, aex-3, jac-1, daf-8, chd-3, toe-4, zoo-1, unc-116, tub-2, set-19, afd-1, tln-1,
Y75B8A.6, sma-1, H11E01.3, hda-4, lrch-1, egl-30, zfh-2, vab-10, egl-10, magi-1, slo-1, set-16, pqn-87, zag-1, hst-3.2, wdr-62, klc-2, lam-1, blmp-1, R09E10.5, gap-2, ldb-1, osg-1, atgp-1, unc-16,
lin-14, cdh-5, vab-1, ttyh-1, frm-7, C34F6.10, crb-1, unc-68, src-1, eps-8, lam-2, lrp-2, myrf-2, unc-34, gck-4, sax-3, rbc-1, dex-1, W01C8.5, wdfy-3, unc-73, mab-20, che-3, lin-59, syg-2

Gene list: motor neuron axon guidance (GO:0008045)
